Organism: Mus musculus
Source: Mouse Genome Informatics, Mammalian Phenotype annotations of single-gene genotypes

Genes whose perturbation gives this phenotype (1):
- Cftr (CF transmembrane conductance regulator): Cftr<tm1Unc>/Cftr<tm1Unc> PMID:10570187

Phenotype: dilated pancreatic acinus
the luminal space of one or more of the pancreatic acini are increased in volume or area, usually with an increase in contained fluid
Identifier: MP:0014232
Synonyms: dilated pancreatic acini; pancreatic acini dilation; pancreatic acinus dilation
Parent terms: is a abnormal pancreatic acinus morphology
